Gene list: hepatitis b, chronic; liver cirrhosis
Species: Homo sapiens
Database: Harmonizome dataset GAD Gene-Disease Associations
Description: disease cluster belonging to disease group infection (Genetic Association Database)
Set type: disease
Association: gene-disease associations curated from genetic association studies
Measurement: genetic association by data aggregation from genome-wide association and other genetic association studies

Genes (14):
- AGT (angiotensinogen)
- COL1A1 (collagen type I alpha 1 chain)
- COL3A1 (collagen type III alpha 1 chain)
- FURIN (furin, paired basic amino acid cleaving enzyme)
- GSTM1 (glutathione S-transferase mu 1)
- GSTP1 (glutathione S-transferase pi 1)
- GSTT1 (glutathione S-transferase theta 1)
- HLA-DRB1 (major histocompatibility complex, class II, DR beta 1)
- IL10 (interleukin 10)
- IL1B (interleukin 1 beta)
- IL1RN (interleukin 1 receptor antagonist)
- MBL2 (mannose binding lectin 2)
- MMP3 (matrix metallopeptidase 3)
- TGFB1 (transforming growth factor beta 1)
